Set: PMC7668098-pnas.2011884117.sd12.xlsx-upregulated DE genes-GABA RNA Ch-up-DE Genes
Species: Homo sapiens
Database: Enrichr library Rummagene signatures
Study: PMC7668098
Set type: gene sets mined from supplementary tables of open-access papers
Resource: https://rummagene.com/

Labelled up (309):
PDE6B MYO18B ECHDC2 XKR9 GLDN TGM3 RPUSD3 SMIM10 GOLGA7B H1-0 PKNOX1 ARHGAP35 CATSPERT NDUFAF5 HSF2BP ONECUT1 ACRBP CLCN1 PAPPA2 PLXND1 PURA NREP ZCCHC12 ZNF423 RAB40B
PTK7 C2CD4C CHMP4B HSPB8 SCART1 SIRPB1 SNAP25 CHMP4BP1 RPL39L SERPINF1 GPR63 PGRMC2 TCEAL8 UBE2I SYT2 OCM2 TPBG PAFAH1B2 MAP3K19 QPCT NRG1 EIF1AX NDUFB9 TAMALIN CALM2
FBXW12 MAP1B CREG2 NEFM SYCP2L PLEKHA2 IER5 CALN1 VPS26A YARS1 TSPAN4 BRD9 IGFBP5 LMO4 LRRK1 SPRY3 LDHA TMEM74B FAM181B RCAN1 LAYN ASAH2 COPS7A GFRA1 KCNN3
FRA10AC1 PINX1 LOXL2 RIBC2 PCMT1 RAB21 DTX2 RHOU EDIL3 ZCCHC18 USP27X KBTBD11 ROR1 CD300A PPP1R1A CLSPN TGFBI PCNX4 ITGAX PIK3R3 DBP NPTX1 EIF4A3 OXCT1 MPO
RAB40AL TMX4 COL18A1 BRF1 NOG NUCKS1 SMIM10L2B CCDC110 NOMO1 CCDC6 NDUFB5 COG3 DGUOK TESPA1 DIRAS2 VEPH1 HTR1A OCM CCDC150 SEPTIN3 PTPRH KCNA4 RASD1 ZCCHC3 IGFBPL1
MT-ND1 RTL8B PEA15 CLIP3 MYL12A LRRIQ1 LRP2 NR4A2 TRIM58 GSPT1 DCT PTMS ANP32E RAB40A CYCS FCGBP SERP2 PPM1H RASSF2 NOMO3 SPAG17 FTO SERF2 FLT1 MEGF6
RAB3C PNPLA3 ARL1 NCBP2L SLC6A13 CILP MMS22L RNF168 SMTNL2 SIRPG DNAH17 MAF1 DNAH8 ZNF703 CRYZ TESC PDHA1 NLRP14 SYT17 CPQ SKAP2 CCNDBP1 KIF15 RNF135 OAS1
NCBP2 PPL EIF3CL NIBAN1 MAOB B4GALT5 PPP1R3G FLNC SOX2 NOMO2 IFIT1B CST3 MYOM2 LYSMD2 SRFBP1 RAB1A LRFN5 MEIG1 TSPYL4 RTL8C GALR1 SPAG7 CPLANE2 NUDT4 ZCWPW2
DCTN6 CBLN2 GHITM EMX1 GSTO1 CEP19 YBX3 H2BC5 MORC2 PTMA MERTK OTULINL ADAMTS7 LRTM3 BMERB1 EIF1AY MARCO TRIM52 IL34 KIF7 CAMK1G PTGDR PNMA8A MYO3A VAPB
DCHS2 PLAC8L1 CTSH COA8 RAB6B SMIM10L2A RNF32 RCAN2 DRAXIN MRPS27 SEM1 DZIP1L TRIM54 NAALADL1 ZCWPW1 ARHGAP19 CCDC81 CLTRN MYBPC1 CPLX1 GANC RTL8A PTN KANK1 CCDC32
MKRN2OS PYGL COMMD8 HYOU1 DNAJC15 AP1S2 SH2B2 CCDC80 EIF3C CLEC2D LCN2 NAP1L3 CECR2 HS3ST4 DACH1 RAB10 ST6GALNAC3 SLC38A11 SEPTIN10 MYL12B ZSWIM9 PHGDH NEUROD2 ZNF488 JMJD7-PLA2G4B
CDH22 MT-CO1 CD96 VPS25 KIF20B IFIT1 HMCES BAALC TTLL6 BDH2 ADPRHL1 RAB32 SOX4 GPSM2 HES1 GNG2 ZFP3 LRIG2 TSN TONSL ATP6V1C2 PPP1R13L PGM5 MAPK8IP2 WDR86
TAF13 NR5A1 IK AIFM3 ARTN PLA2G4B BTBD1 BASP1 UPK3B
